SCF ubiquitin ligase complex (GO:0019005)
Caenorhabditis elegans, WormEnrichr library GO Cellular Component GeneRIF

Set type: genes linked to the term through PubMed papers that mention both

Genes (45):
- ari-1.1 (E3 ubiquitin-protein ligase ari-1.1)
- blmp-1 (B lymphocyte-induced maturation protein 1 homolog)
- cand-1 (Cullin-associated NEDD8-dissociated protein 1)
- cdc-48.1 (Transitional endoplasmic reticulum ATPase homolog 1)
- cdt-1 (CDT1 Geminin-binding domain-containing protein)
- cki-1 (Cyclin-dependent kinase inhibitor 1)
- cpb-3 (Cytoplasmic polyadenylation element-binding protein 3)
- cul-2 (Cullin-2)
- cul-3 (Cullin family profile domain-containing protein;Cullin neddylation domain-containing protein;Cullin-3)
- cul-4 (Cullin-4)
- cul-5 (Cullin-5)
- dcn-1 (Defective in cullin neddylation protein 1)
- ddb-1 (DNA damage-binding protein 1)
- dre-1 (F-box domain-containing protein;F-box protein dre-1)
- elc-2 (Elongin-C)
- figl-1 (AAA domain-containing protein;Fidgetin-like protein 1;Spastin/Vps4 C-terminal domain-containing protein)
- flcn-1 (Folliculin;Folliculin DENN domain-containing protein;UDENN FLCN/SMCR8-type domain-containing protein)
- fsn-1 (F-box/SPRY domain-containing protein 1)
- gld-1 (Female germline-specific tumor suppressor gld-1)
- glp-1 (glp-1/Notch intracellular domain)
- hif-1 (Hypoxia-inducible factor 1;PAS domain-containing protein)
- kel-8 (BACK domain-containing protein;BTB domain-containing protein;Kelch-like protein 8)
- lin-12 (lin-12/Notch intracellular domain)
- lin-23 (F-box domain-containing protein;F-box/WD repeat-containing protein lin-23)
- lrr-1 (PIF1/LRR1 pleckstrin homology domain-containing protein)
- mei-1 (Meiotic spindle formation protein mei-1)
- mel-26 (Protein maternal effect lethal 26;Protein roadkill)
- mpk-1 (Mitogen-activated protein kinase mpk-1)
- ned-8 (Ubiquitin-like protein NEDD8)
- rbx-1 (RING-box protein 1)
- rbx-2 (RING-box protein 2)
- rpy-1 (43 kDa receptor-associated protein of the synapse homolog)
- sel-10 (F-box/WD repeat-containing protein sel-10)
- skn-1 (BZIP domain-containing protein;Protein skinhead-1)
- skr-1 (Skp1-related protein)
- syg-1 (Ig-like domain-containing protein;Synaptogenesis protein syg-1)
- tra-1 (Sex-determining transformer protein 1)
- ubc-18 (Ubiquitin-conjugating enzyme E2 ubc-18)
- ubr-5 (E3 ubiquitin-protein ligase UBR5)
- unc-89 (Muscle M-line assembly protein unc-89)
- vhl-1 (von Hippel-Lindau tumor suppressor homolog)
- wdr-23 (DDB1- and CUL4-associated factor 11 homolog)
- xrep-4 (F-box domain-containing protein)
- zyg-1 (putative serine/threonine-protein kinase zyg-1)
- zyg-11 (Early embryogenesis protein zyg-11)
